# negative regulation of phospholipase C-activating G protein-coupled receptor signaling pathway

Organism: Canis lupus familiaris
Source: Gene Ontology annotations
Aspect: biological process
Evidence codes: IEA electronic annotation; ISS sequence or structural similarity

Any process that stops, prevents or reduces the frequency, rate or extent of phospholipase C-activating G protein-coupled receptor signaling pathway.

Genes annotated directly (1):
- INPP5A (inositol polyphosphate-5-phosphatase A): involved in, IEA; ISS

Identifier: GO:1900737
Synonyms: down regulation of G protein signaling, coupled to IP3 second messenger (phospholipase C activating); down regulation of G protein signalling, coupled to IP3 second messenger (phospholipase C activating); down regulation of G-protein coupled receptor signaling pathway coupled to IP3 second messenger; down regulation of G-protein signaling, coupled to IP3 second messenger (phospholipase C activating); down regulation of G-protein signalling, coupled to IP3 second messenger (phospholipase C activating); down regulation of phospholipase C-activating G-protein coupled receptor signaling pathway
Parent terms: is a negative regulation of G protein-coupled receptor signaling pathway; is a regulation of phospholipase C-activating G protein-coupled receptor signaling pathway
Regulates: negatively regulates phospholipase C-activating G protein-coupled receptor signaling pathway
